# DRP2

Organism: Homo sapiens
Source: miEAA, miRTarBase mature

microRNAs (4):
- hsa-miR-4446-3p
- hsa-miR-4656
- hsa-miR-4695-3p
- hsa-miR-4699-5p
